Disease: oculodentodigital dysplasia
Species: Rattus norvegicus
Database: Rat Genome Database disease ontology annotations
Description: A syndrome characterized by craniofacial, neurologic, limb and ocular abnormalities.
Identifier: DOID:0060291
Synonyms: oculo-dento-digital dysplasia; oculodentodigital syndrome; Oculo-Dento-Osseous Dysplasia; Oculodentoosseous Dysplasia; ODDD; ODD syndrome
Parent terms: is a syndactyly; is a syndrome; is a Congenital Foot Deformities; is a Eye Abnormalities; is a Craniofacial Abnormalities; is a Tooth Abnormalities
Child terms with annotated genes: Oculodentodigital Dysplasia, Autosomal Recessive (2)
Evidence codes: ISO sequence orthology; ISS sequence or structural similarity

Genes annotated directly (1):
- Gja1 (gap junction protein, alpha 1): ISO from OMIM; ISO from ClinVar PMID:11470490; ISO from CTD PMID:12457340; 6 more

Further genes annotated to more specific terms (1):
Col11a2
